Organism: Danio rerio
Source: Alliance of Genome Resources disease annotations
Evidence codes: IEA electronic annotation

Associated genes (1):
- per2 (period circadian clock 2): implicated via orthology, IEA based on PER2 (Hsa), Per2 (Mmu)

Disease: advanced sleep phase syndrome 1
An advanced sleep phase syndrome that has material basis in heterozygous mutation in the PER2 gene on chromosome 2q37.
Identifier: DOID:0110011
Synonyms: familial advanced sleep phase syndrome 1; FASPS1; PER2-RELATED CONDITION
Parent terms: is a advanced sleep phase syndrome
